Organism: Homo sapiens
Source: Harmonizome dataset GeneRIF Biological Term Annotations
Set type: biological term
Association: gene-biological term associations from literature-supported statements describing functions of genes
Measurement: association by literature curation

Genes (14):
- NGB (neuroglobin)
- GAST (gastrin)
- CYP7A1 (cytochrome P450 family 7 subfamily A member 1)
- CYGB (cytoglobin)
- LCN2 (lipocalin 2)
- F2 (coagulation factor II, thrombin)
- MPO (myeloperoxidase)
- CCK (cholecystokinin)
- APP (amyloid beta precursor protein)
- FGF23 (fibroblast growth factor 23)
- DGCR8 (DGCR8 microprocessor complex subunit)
- CBS (cystathionine beta-synthase)
- CYBRD1 (cytochrome b reductase 1)
- CYP17A1 (cytochrome P450 family 17 subfamily A member 1)

Set: ferric
